Disease: Ductal Carcinoma
Species: Homo sapiens
Database: DisGeNET, all sources
UMLS: C1176475
Class: Neoplastic Process

Score 0.3 or more (11):
TP53, CDH1, PTEN, CA9, MYC, BCAR1, HIF1A, FOXA1, SLC2A1, STAT5A, SPOP

Score 0.1 to 0.3 (5):
AGTR1, HSP90AA1, ERBB2, ESR1, PIK3CA

Score below 0.1, mostly text-mined (257):
BRCA1, KRAS, CCND1, LMNA, PGR, TP63, BCL2, EGFR, PTGS2, RPE65, UVRAG, CKAP4, SULT4A1, AKT1, CLDN7, DNMT1, ERBB3, SMAD4, PCNA, VEGFA, ACTB, AREG, BRAF, BRCA2, CASP3,
CTNNB1, EIF4E, ESR2, FN1, HMGA1, TNC, CXCL8, IRF5, LEP, PECAM1, SERPINB5, RPS6KA3, SNAI1, TGFA, CLDN1, CD274, MUCL1, ALCAM, ALDH1A1, ALDOA, ALOX15, ANGPT2, APC, AR, ASPH,
AZGP1, BMP7, BTC, CA12, CALCA, CAV1, CBFA2T3, RUNX3, CD9, CD44, CDH2, CDK4, CDKN1B, CDKN2A, CDX2, CISH, CMD1B, COL4A1, KLF6, COX8A, CREB1, CREBBP, CSH2, CTAG1B, CCN2,
CTNND1, NQO1, DSC3, DUSP6, EEF1A1, ELAVL2, ENDOG, ERBB4, ERCC1, ERCC2, ETS1, ETV6, FGF2, FGF3, FGF13, FHIT, FOXF1, FOXO3, FLT1, GPER1, GPX4, PDIA3, GSTP1, HIC1, HLA-G,
HNRNPU, HOXA11, HRAS, ID1, IGFBP3, CCN1, IGSF1, IL6, IL10, IL17A, INSL3, CD82, KISS1, KRT8, KRT18, LAG3, MAP6, MAP3K5, MFGE8, SCGB2A2, MMP2, MMP11, MUC1, NUCLEOLIN, NEK2,
NEU1, NME1, NOP2, NOS1, NOS2, NOS3, NRDC, YBX1, NTRK3, PAEP, SERPINE1, ABCB1, PIK3CB, PIK3CD, PIK3CG, POU1F1, PPP3CA, PRKCZ, MAPK8, PRL, QSOX1, PTPN11, PXN, RASA1, OPN1LW,
RET, S100A4, S100A8, S100A9, SAI1, SDC1, SELE, SFRP1, SIAH2, SLC20A1, SNCB, FSCN1, SOD2, SOX2, SOX10, SPARC, SRC, STC1, AURKC, TCF21, TFF3, TIMP2, TLE1, TWIST1, TXN,
VIM, WNT5A, XRCC1, MFAP5, NCOA3, ARID1A, FOXN1, BHLHE40, MKNK1, AOC3, AKR1C3, SOCS1, VAMP8, MBD2, NOL3, CLDN6, NEURL1, EBAG9, KLF4, LPXN, TJP2, PCYT1B, BLTP2, IQSEC1, NR1H4,
PDIA6, CIB1, CXCL13, CCT2, CTCF, KDM5B, BRD8, TOPBP1, RASSF1, PARK7, TBC1D9, SULF1, SMUG1, FOXD3, PELP1, HPGDS, CLDN18, ANAPC7, SCARA3, VGLL1, HSD17B7, GDE1, LSR, RAB23, WWOX,
LRP1B, CRLS1, LARP6, NSUN5, PAG1, PMEPA1, MEPE, PCBP4, PBXIP1, INTS2, SMURF2, MCPH1, VTCN1, NAA25, ITIH5, TEX101, MIEN1, ANKRD30A, ANIB1, CD109, PLEKHA7, CITED4, CTAG1A, H3C15, MIR140,
MIR155, MIR15A, MIR21, MIR654, POTEF, HOTAIR, MIR934
